RFX5_IMR-90_hg19_1
Homo sapiens, Harmonizome dataset ENCODE Transcription Factor Binding Site Profiles

Set type: transcription factor binding site profile
Association: gene-transcription factor binding site profile associations by binding of transcription factor near transcription start site of gene in cell line
Measurement: transcription factor DNA-binding by ChIP-seq

Genes (428):
TUBA1A, DOHH, C14orf132, RBM10, RECK, CPLANE2, HNRNPUL2-BSCL2, TSPYL5, TPP1, FAM81A, PRDM4, CCND1, BTN3A1, SLC25A38, LOC100129917, POU3F2, DUSP28, FAM47E-STBD1, SESN3, H1-10, RAB4B, HOOK2, ISCA1, MIR2392, GZMK,
VCP, TCAIM, RIBC1, SNRPA, DNAAF9, ABAT, NASP, SHOC2, RAB4B-EGLN2, SELENOH, PNRC1, DOLPP1, ARL15, UBAP1, CCDC13, DIP2A, HNRNPH2, STPG2, ZNF791, MXD4, LOC100129518, ZNF429, HAUS2, TSEN34, CBX6,
AASS, SLFN12, TSPYL1, AMD1, GNAI2, DYRK2, TMEM231, ZCCHC17, NDUFV3, ZFAND4, DHODH, CTU1, BTN2A2, CNTN3, HSF4, TSPYL4, DNAJC1, COQ10A, SLC30A5, DOCK7, HSF2, GBF1, MSX2, INTS3, EBAG9,
MPV17L2, PDCD4, GOLGB1, THADA, ROCK1, GTPBP1, EML6, NPHP4, RAB40C, JCHAIN, SSBP1, LOC389705, AIMP2, SBF2, RAPGEF2, H3C1, DNAJB11, NXPH4, SDF2L1, PTMS, TSPAN15, DDIT4, NEK10, PER2, EML2,
ADORA2A, HSPA14, PIK3R3, SENP2, TOB2, CA13, PICALM, B2M, DENND4A, MT2A, GLA, NHP2, PMS2, TOR2A, CFAP210, UBB, HSD17B12, GOLPH3L, RSAD1, EID1, NUP98, RAB40B, ZNF672, ACTR1B, ASB9,
HLA-DQA1, ZER1, SLC35D3, MGST3, DDX41, MRPL23, RBM23, EMC2, DYRK1B, ZNF574, TSPYL2, TSPO, PRDM10, ZNF70, GMNC, TEAD3, NEMP1, SUOX, TP53INP1, CETN4P, RALA, NUMA1, KANSL3, FLJ45079, LIN52,
NABP1, ETV4, COMT, PHYHIP, SRSF3, LINC00265, PDCL, TOMM40, ANGPTL7, BTN3A3, PAIP2B, CNOT1, CCND2, FLJ13224, RNF187, PDXP, LOX, HLA-DPB2, LRTOMT, DHTKD1, MTMR12, CFAP251, HMGN3, HMGCR, TMEM243,
MYBPC2, MR1, TICRR, IFI27, LTBP4, MAP3K14, ENTPD3-AS1, PHOSPHO2, RUMY4, COX14, SOX12, PCF11, SEPTIN7P2, LOC100507373, LONRF1, DDB2, PRDM10-DT, KCNQ1OT1, OSTF1, MIB2, PHOSPHO2-KLHL23, MIR4442, RSPH1, GTF2IRD2, TBCCD1,
CD74, RFX5, YWHAQ, ZCCHC2, HLA-H, YPEL2, ATRX, PJA2, TTC8, SKA2, GART, POLD2, AP1S2, PKM, LRRC57, DSE, DDX60L, NRARP, LOC100507217, RUVBL1, ATP6V0A1, NPLOC4, RMND5A, DPCD, RCL1,
MAPRE3, CDKN2D, POMT1, RHOQ, VPS53, PLCXD1, CEP120, ACAT2, SLC27A1, PIK3IP1, SNORD1B, MIR3175, NMRK1, TFPI, TYK2, AGFG2, MBOAT7, CEP164, ACTMAP, SHMT1, KIAA1549, UBTD2, DNAJB1, PHKA1, SMC1A,
S100PBP, TEKT1, DCAF5, SHC3, UBALD2, TFCP2, LUZP1, PSMD3, CSNK1D, LOC344967, CCDC34, DUSP6, APOC1, GRIK5, ZNF490, FAR1, FHAD1, FOXA1, BLOC1S3, ZNF487, CKAP2, IQSEC1, ASXL1, MAP9, ZNF20,
ATP5MC1, CRELD1, CDCA2, OTUD5, GPR150, CYP46A1, LOC100505658, TNFAIP8, BDNF, SS18L2, RAP2A, MIR22HG, MOSPD3, DCP2, LOC284009, CDNF, TOP1, TRAPPC6A, SSTR3, USP6NL, DNASE2, NUP42, CEBPB, KDM4A, KCTD9,
LOC400548, PGAP2, RNF103-CHMP3, APOC1P1, ELL, AKAP13, LRRFIP1, PPP2R5D, ANXA6, BTBD6, SPTBN2, IFT57, TOB1, MVD, POLL, GADD45G, SLC2A12, EMC9, ADPRM, BBS12, RPS6KA5, SON, CRIP2, HAUS5, RHEB,
TPP2, HLA-DRB5, SLC30A1, ABTB2, TTC9C, SNRNP40, ADGRL4, NXNL2, GATAD2A, RFWD3, SNORD1A, RAB6A, MARK3, SCARF1, E2F6, HYDIN, MEG3, NDUFB11, ANKRD9, GPR3, ARVCF, APTX, PRR11, SBK2, CHKA,
IP6K2, KPNB1, COMMD1, XRCC1, BTN3A2, CDK4, NPC2, H4C1, DDX3X, GOT1, CIMIP6, NUBPL, BTN2A1, PTPN4, GIPC1, ZNF473CR, IGF2R, RNF169, MXD1, SPG11, SFRP1, RBM42, KLRD1, MBNL2, HK2,
TOP2B, ENSA, GTF2IRD2B, CA5B, EVI5L, KCNAB2, H1-10-AS1, INPP5J, BTN2A3P, ISCA2, SOX4, SINHCAF, ATOSA, RTN4RL1, HLA-L, GTF2I, HNRNPUL2, LOC91450, KLF9, SMARCD2, CD72, LRRC73, TAOK2, PDGFC, BBIP1,
VPS26C, MTPAP, MIR3153, WDR81, SRF, YWHAZ, ZNF365, CCNB1, TXNRD2, SCO1, COMMD7, ALDH6A1, ESCO1, HLA-E, PNRC2, PRXL2A, ASF1B, CKS2, GMPPB, N4BP2, ADGRB3, YARS1, ZC3H7A, PPP1R12B, ZFAND6,
CAPSL, CCNG2, PSMB8
